Cell type: tracheobronchial smooth muscle, lung
Species: Homo sapiens
Database: Human Reference Atlas ASCT+B tables
Located in: bronchial mesenchyme
Organ: lung

Gene markers (10):
DCN SACK1D PLN DES CNN1 MYH11 LGR6 MFAP4 COL1A2 ACTA2

Protein markers (4):
- TAGLN (transgelin)
- CNN1 (calponin 1)
- LGR6 (leucine rich repeat containing G protein-coupled receptor 6)
- ACTA2 (actin alpha 2, smooth muscle)
